Organism: Homo sapiens
Source: Alliance of Genome Resources disease annotations
Evidence codes: IAGP association of genotype and phenotype

Associated genes (1):
- SRCAP (Snf2 related CREBBP activator protein): implicated, IAGP

Disease: Floating-Harbor syndrome
A syndrome characterized by growth retardation, proportionate short stature, delayed bone age, delayed speech development and facial features including triangular shape, deep-set eyes, long eyelashes, bulbous nose, wide columella, short philtrum, and thin lips that has material basis in heterozygous mutation in the SRCAP gene on chromosome 16p11.2.
Identifier: DOID:0111358
Synonyms: FLHS; Leisti-Hollander-Rimoin syndrome; Pelletier-Leisti syndrome
Parent terms: is a autosomal dominant disease; is a ventricular septal defect; is a syndrome; is a Growth Disorders; is a Multiple Abnormalities; is a Craniofacial Abnormalities
